Lectin pathway of complement activation
Homo sapiens, Harmonizome dataset Reactome Pathways 2024

Link: https://reactome.org/PathwayBrowser/#/R-HSA-166662
Set type: pathway
Association: protein-pathway associations from curated pathways
Measurement: association by literature curation

Genes (8):
FCN2, COLEC10, MBL2, MASP2, FCN1, COLEC11, FCN3, MASP1
